Hepatitis B virus Capsid protein (HBV C)
Therapeutic Target Database, clinical trial target

Gene: HBV C
Synonyms: Core antigen; Core protein; HBcAg; p21.5
Function: Self assembles to form an icosahedral capsid. Most capsid appear to be large particles with an icosahedral symmetry of T=4 and consist of 240 copies of capsid protein, though a fraction forms smaller T=3 particles consisting of 180 capsid proteins. Entering capsid are transported along microtubules to the nucleus. Phosphorylation of the capsid is thought to induce exposure of nuclear localization signal in the C-terminal portion of the capsid protein that allows binding to the nuclear pore complex via the importin (karyopherin-) alpha and beta. Capsids are imported in intact form through the nuclear pore into the nuclear basket, where it probably binds NUP153. Only capsids that contain the mature viral genome can release the viral DNA and capsid protein into the nucleoplasm. Immature capsids get stucked in the basket. Capsids encapsulate the pre-genomic RNA and the P protein. Pre-genomic RNA is reverse transcribed into DNA while the capsid is still in the cytoplasm. The capsid can then either be directed to the nucleus, providing more genome for transcription, or bud through the endoplasmic reticulum to provide new virions.

Drugs by highest clinical status
Phase 2: JNJ-56136379; ABI-H2158; ABI-H0731
Phase 1: ABI-H3733; EDP-514; A204; RG7907; ZM-H1505R
